Organism: Homo sapiens
Source: DSigDB
Evidence: ChEMBL activity

Targets (1):
- KDM4A (lysine demethylase 4A): Potency 19952.6 nM

Compound: cefdinir
